Gene set: PMC4092924 F3
Species: Homo sapiens
Database: Enrichr library PFOCR Pathways 2023
Study: PMC4092924
Set type: genes read from a pathway figure of a published paper
Resource: https://pfocr.wikipathways.org/

Genes (9):
AK1 CST3 IRF1 IRF2 LIFR MAPK3 MTOR PDK1 RPS6
